Organism: Schizosaccharomyces pombe
Source: PomBase single-locus phenotype annotations

Genes whose perturbation gives this phenotype (2):
- fim1 (fimbrin): fim1-A2 (partial_amino_acid_deletion, Not assayed or wild type, microscopy) PMID:21642440; fim1delta (deletion, microscopy) PMID:21642440
- end4 (clathrin adaptor End4): end4delta (deletion, microscopy) PMID:15300681

Further genes annotated to more specific terms (2):
sec3, myo52

Phenotype: misoriented actin cables
A physical cellular phenotype observed in the vegetative growth phase of the life cycle in which the orientation of actin cables within a cell is abnormal.
Identifier: FYPO:0002436
Synonyms: abnormal actin cable orientation; abnormal formin-nucleated actin cable orientation; misoriented actin cables during vegetative growth; misoriented formin-nucleated actin cables
Parent terms: is a abnormal actin cables
Child terms with annotated genes: short, misoriented actin cables (2)
